Organism: Candida albicans SC5314
Source: Gene Ontology annotations
Aspect: molecular function
Evidence codes: IBA biological aspect of ancestor

Genes annotated directly (1):
- ERG4 (delta(24(24(1)))-sterol reductase): enables, IBA

GO term: Delta24(24-1) sterol reductase activity
Catalysis of the reaction: ergosterol + NADP+ = ergosta-5,7,22,24(24(1))-tetraen-3beta-ol + H+ + NADPH.
Identifier: GO:0000246
Synonyms: D24(24-1)-sterol reductase activity; sterol delta-24(28) methylene reductase activity; sterol delta-24(28) reductase activity
Parent terms: is a oxidoreductase activity, acting on the CH-CH group of donors, NAD or NADP as acceptor
